# chondroitin sulfate proteoglycan biosynthetic process

Organism: Bos taurus
Source: Gene Ontology annotations
Aspect: biological process
Evidence codes: IBA biological aspect of ancestor; IEA electronic annotation; ISS sequence or structural similarity

The chemical reactions and pathways resulting in the formation of chondroitin sulfate proteoglycans, which consist of a core protein linked to a chondroitin sulfate glycosaminoglycan. The chondroitin sulfate chain is composed of the repeating disaccharide unit beta-(1,4)-D-glucuronic acid-beta-(1,3)-N-acetyl-D-galactosamine, the latter of which can be O-sulfated. Chondroitin sulfate chains are covalently linked to serine/threonine residues (O-linked) of the core protein via a tetrasaccharide linker sequence (xylose-galactose-galactose-glucuronate).

Genes annotated directly (2):
- UGDH (UDP-glucose 6-dehydrogenase): involved in, ISS; IEA
- XYLT2 (xylosyltransferase 2): involved in, IBA; IEA; ISS

Genes annotated directly: involved in, IBA (5):
- B3GAT1 (beta-1,3-glucuronyltransferase 1)
- B3GAT3 (beta-1,3-glucuronyltransferase 3)
- CHST7 (carbohydrate sulfotransferase 7)
- CHSY1 (chondroitin sulfate synthase 1)
- XYLT1 (xylosyltransferase 1)

Genes annotated directly: involved in, IEA (5):
- B3GALT6 (beta-1,3-galactosyltransferase 6)
- CHST13 (carbohydrate sulfotransferase 13)
- CHST11 (carbohydrate sulfotransferase 11)
- CHST12 (carbohydrate sulfotransferase 12)
- PXYLP1 (2-phosphoxylose phosphatase 1)

Genes annotated directly: involved in, IBA; IEA (6):
CHPF, CHPF2, CHST3, CHSY3, CSGALNACT1, CSGALNACT2

Identifier: GO:0050650
Synonyms: chondroitin sulfate proteoglycan anabolism; chondroitin sulfate proteoglycan biosynthesis; chondroitin sulfate proteoglycan formation; chondroitin sulfate proteoglycan synthesis; chondroitin sulphate proteoglycan biosynthesis; chondroitin sulphate proteoglycan biosynthetic process
Parent terms: is a proteoglycan biosynthetic process; is a chondroitin sulfate proteoglycan metabolic process; is a protein O-linked glycosylation via xylose
